Gene set: Codeine And Morphine Metabolism WP1604
Species: Homo sapiens
Database: Enrichr library WikiPathway 2023 Human
Set type: genes taking part in a curated pathway
Resource: https://www.wikipathways.org/

Genes (16):
UGT2B4, UGT2B7, SLCO1B1, CYP2D6, UGT1A6, LOC107987479, ABCB1, UGT1A9, LOC107987478, UGT1A1, ABCC2, UGT1A8, UGT1A10, CYP3A4, ABCC3, CYP2C8
